Organism: Schizosaccharomyces pombe
Source: Gene Ontology annotations
Aspect: biological process
Evidence codes: IBA biological aspect of ancestor; IEA electronic annotation

Genes annotated directly (2):
- cta3: involved in, IBA
- SPOM_SPAC15A10.06: involved in, IEA

Further genes annotated to more specific terms (2):
sod22, nhe1

GO term: sodium ion transport
The directed movement of sodium ions (Na+) into, out of or within a cell, or between cells, by means of some agent such as a transporter or pore.
Identifier: GO:0006814
Synonyms: sodium transport
Parent terms: is a metal ion transport
Child terms with annotated genes: sodium ion transmembrane transport (4)
